Set: magi2
Organism: Homo sapiens
Source: Harmonizome dataset GeneRIF Biological Term Annotations
Set type: biological term
Association: gene-biological term associations from literature-supported statements describing functions of genes
Measurement: association by literature curation
membrane associated guanylate kinase, WW and PDZ domain containing 2. The protein encoded by this gene interacts with atrophin-1. Atrophin-1 contains a polyglutamine repeat, expansion of which is responsible for dentatorubral and pallidoluysian atrophy. This encoded protein is characterized by two WW domains, a guanylate kinase-like domain, and multiple PDZ domains. It has structural similarity to the membrane-associated guanylate kinase homologue (MAGUK) family. [provided by RefSeq, Jul 2008] (NCBI Entrez Gene Database, 9863)

Genes (8):
- MAGI2 (membrane associated guanylate kinase, WW and PDZ domain containing 2)
- MAGI3 (membrane associated guanylate kinase, WW and PDZ domain containing 3)
- MIR134 (microRNA 134)
- MIR487B (microRNA 487b)
- MIR655 (microRNA 655)
- PARD3 (par-3 family cell polarity regulator)
- PTEN (phosphatase and tensin homolog)
- USH1G (USH1 protein network component sans)
